Organism: Homo sapiens
Source: Harmonizome
Gene-disease associations sourced from curated repositories, GWAS catalogues, animal models and the scientific literature

NELFA, NSD2 (Trisomy 4P)
NLRP3 (Vulvovaginal Disease)
LPL (Secondary Hypertriglyceridemia)
BMAL1, BRCA1, PSD4 (Carcinoma In Situ Of Fallopian Tube)
PCSK9 (Gram-Positive Septic Shock)
AGT, APOE (Acute Nephropathy)
BCAT2, BCKDHA, BCKDHB, DBT, PPM1K (Intermittent Maple Syrup Urine Disease)
GJB2, GJB6, POU3F4, PRPS1 (Progressive Hearing Loss Stapes Fixation)
COMT (Adolescent - Emotional Problem)
BRD2, CYP19A1, CYP2B6, ESR1, MAP3K1, SHOX (Aromatase Deficiency; Aromatase deficiency disrupts the synthesis of estradiol, resulting in hirsutism of mothers during gestation of an affected child; pseudohermaphroditism and virilization in women; and tall stature, osteoporosis and obesity in men. (Orphanet Rare Disease Ontology, Orphanet_91))
ALDH2, KL (Multiple Lacunar Infarcts)
ASL, CA5A, CPS1, NAGS (Hyperammonemia; An increased concentration of ammonia in the blood. (Human Phenotype Ontology, HP_0001987))
ELP1 (Recurrent Infections Due To Aspiration)
SELL, TERT (Hemoglobin Ss Disease With Crisis)
KLK3, SH2B2 (Catastrophic Antiphospholipid Syndrome)
F2, MTHFR (Intracranial Sinus Thrombophlebitis)
CD34 (Fibrous Papule Of Nose)
IL6, TNF (Chronic Mastitis)
MAPT, MCIDAS (Semantic Impairment)
COL2A1, TYROBP (Namaqualand Hip Dysplasia)
ATOH7, CNTN4, OTX2, PAX6 (Optic Nerve Aplasia, Bilateral)
IDS (Hunter'S Syndrome, Severe Form)
WAS (Cannabis Withdrawal)
MKRN3 (Variola Major; A smallpox that results_in severe infection, located_in skin, has_material_basis_in Variola virus. The infection results_in_formation_of lesions. (Human Disease Ontology, DOID_0050508))
BRAF (Phace Association)
CALB2, CD34, TP53 (Pilar Tumor)
CFTR (Congenital Obstruction)
HLA-DRB1 (Atypical Psychosis)
ACR (Hip Pain Chronic)
APOL1 (Arteriolar Nephrosclerosis)

Collection: DisGeNET Gene-Disease Associations
